phosphorylation (GO:0016310)
Caenorhabditis elegans, WormEnrichr library GO Biological Process AutoRIF Predicted zscore

Set type: genes predicted for the term from their co-expression with genes already linked to it

Genes (200):
act-2, adr-1, ain-2, alg-2, ama-1, ani-1, asd-1, atg-18, athp-1, attf-2, B0511.12, baz-2, bet-2, bltp-2, bmk-1, brf-1, C09H10.5, C35E7.5, C41D11.3, C50B6.3, C50F2.2, cam-1, capg-1, cbp-1, cbpl-1,
ccr-4, ccz-1, cdc-14, cdc-25.2, cdc-5L, cdl-1, ced-3, ced-4, ced-9, chdp-1, citk-1, cnk-1, coh-1, csk-1, cya-1, cyk-4, dao-5, ddx-15, ddx-17, die-1, dip-2, dnc-1, dog-1, dpy-21, dscc-1,
EEED8.15, efl-1, egl-27, emb-5, ergo-1, F09G2.2, F13B12.6, F31A3.5, F33E11.3, F54D5.5, gck-2, gei-4, gei-6, gld-4, gsp-2, hda-1, hel-1, him-1, hmp-1, hrpa-1, hrpf-2, hrpr-1, hrpu-1, htz-1, icp-1,
ifet-1, ima-3, ing-3, isw-1, jmjd-2, K10C3.4, kin-4, kle-2, lat-1, lem-4, let-526, let-711, lex-1, lin-13, lin-36, lin-49, lin-54, lin-66, lsy-12, lsy-22, math-33, mbk-2, mcd-1, mcm-2, mcm-7,
mdt-27, meg-2, mel-11, mep-1, mes-3, mig-38, mtm-3, mys-2, nfi-1, nfya-1, nhl-2, nos-3, nosr-1, npp-3, npp-7, npp-8, nrd-1, nrde-3, ntl-4, ntl-9, nurf-1, panl-3, par-2, pbrm-1, pcf-11,
pcn-1, pig-1, pis-1, pkhm-2, pkn-1, pola-1, ppm-1.D, pqe-1, pqn-20, pqn-59, pup-2, pygo-1, R09F10.3, rbm-26, rga-4, rha-1, rin-1, sam-4, scc-1, scc-3, sdc-1, set-16, set-2, smc-3, smc-4,
smgl-2, smk-1, snpc-4, snrp-200, sop-2, sop-3, spdl-1, spk-1, spr-5, spt-5, src-1, sumv-1, sup-17, sur-2, swsn-1, swsn-6, swsn-7, sys-1, szy-20, T09B4.5, T26A8.4, taf-2, tam-1, tbc-20, tebp-1,
tim-1, tlk-1, top-2, tpxl-1, tres-1, ulp-2, unc-40, unc-84, ung-1, vab-1, vbh-1, wee-1.3, wnk-1, xpo-1, Y48G1C.8, Y4C6B.1, Y77E11A.7, Y79H2A.3, zen-4, zer-1, zfp-1, ZK1053.4, ZK484.3, ztf-29, ztf-8
